Disease: episodic mitochondrial myopathy with optic atrophy and reversible leukoencephalopathy
Species: Mus musculus
Database: Alliance of Genome Resources disease annotations
Description: A multiple mitochondrial dysfunctions syndrome characterized by childhood onset of progressive muscle weakness and exercise intolerance, with episodic exacerbation, that has material basis in homozygous mutation in the FDX2 gene on chromosome 19p13. Additional more variable features include optic atrophy, reversible leukoencephalopathy, and later onset of a sensorimotor polyneuropathy.
Identifier: DOID:0070734
Synonyms: Episodic mitochondrial myopathy with or without optic atrophy and reversible leukoencephalopathy; MEOAL; MMDS8; Multiple mitochondrial dysfunctions syndrome 8
Parent terms: is a autosomal recessive disease; is a multiple mitochondrial dysfunctions syndrome; is a optic atrophy; is a mitochondrial myopathy; is a Leukoencephalopathies
Evidence codes: IEA electronic annotation

Associated genes (1):
- Fdx2 (ferredoxin 2): implicated via orthology, IEA based on FDX2 (Hsa)
